PFDN1
Homo sapiens, Harmonizome dataset Pathway Commons Protein-Protein Interactions

prefoldin subunit 1. This gene encodes a member of the prefoldin beta subunit family. The encoded protein is one of six subunits of prefoldin, a molecular chaperone complex that binds and stabilizes newly synthesized polypeptides, thereby allowing them to fold correctly. The complex, consisting of two alpha and four beta subunits, forms a double beta barrel assembly with six protruding coiled-coils. [provided by RefSeq, Jul 2008] (NCBI Entrez Gene Database, 5201)

Link: http://www.ncbi.nlm.nih.gov/gene/5201
Set type: interacting protein
Association: protein-protein associations from low-throughput or high-throughput protein-protein interaction data
Measurement: association by data aggregation

Genes (132):
- AARSD1 (alanyl-tRNA synthetase domain containing 1)
- ACTA1 (actin alpha 1, skeletal muscle)
- ACTB (actin beta)
- ALB (albumin)
- ARL2 (ARF like GTPase 2)
- BRK1 (BRICK1 subunit of SCAR/WAVE actin nucleating complex)
- BSG (basigin (Ok blood group))
- CCDC85A (coiled-coil domain containing 85A)
- CEP126 (centrosomal protein 126)
- CHCHD4 (coiled-coil-helix-coiled-coil-helix domain containing 4)
- CHGA (chromogranin A)
- CYC1 (cytochrome c1)
- DCTN1 (dynactin subunit 1)
- DDX23 (DEAD-box helicase 23)
- DEFA1 (defensin alpha 1)
- DNAJA1 (DnaJ heat shock protein family (Hsp40) member A1)
- DNAJA2 (DnaJ heat shock protein family (Hsp40) member A2)
- DPP8 (dipeptidyl peptidase 8)
- DSC1 (desmocollin 1)
- DSG1 (desmoglein 1)
- EEF1AKMT3 (EEF1A lysine methyltransferase 3)
- EIF3C (eukaryotic translation initiation factor 3 subunit C)
- EIF4A2 (eukaryotic translation initiation factor 4A2)
- ELAC2 (elaC ribonuclease Z 2)
- EOMES (eomesodermin)
- ESS2 (ess-2 spliceosome associated protein)
- EXT2 (exostosin glycosyltransferase 2)
- EZH2 (enhancer of zeste 2 polycomb repressive complex 2 subunit)
- FAM20C (FAM20C golgi associated secretory pathway kinase)
- FBLN1 (fibulin 1)
- FBXW4 (F-box and WD repeat domain containing 4)
- FEN1 (flap structure-specific endonuclease 1)
- GAPDH (glyceraldehyde-3-phosphate dehydrogenase)
- GET3 (guided entry of tail-anchored proteins factor 3, ATPase)
- GIT1 (GIT ArfGAP 1)
- GPHN (gephyrin)
- GPRASP1 (G protein-coupled receptor associated sorting protein 1)
- HAP1 (huntingtin associated protein 1)
- HARS1 (histidyl-tRNA synthetase 1)
- HIP1 (huntingtin interacting protein 1)
- HMGXB3 (HMG-box containing 3)
- HOXD8 (homeobox D8)
- ICAM1 (intercellular adhesion molecule 1)
- IFT140 (intraflagellar transport 140)
- IGBP1 (immunoglobulin binding protein 1)
- IKBKE (inhibitor of nuclear factor kappa B kinase subunit epsilon)
- IMMT (inner membrane mitochondrial protein)
- INPP5K (inositol polyphosphate-5-phosphatase K)
- JUP (junction plakoglobin)
- KDM5B (lysine demethylase 5B)
- KIAA0408 (KIAA0408)
- LRIF1 (ligand dependent nuclear receptor interacting factor 1)
- LSM2 (LSM2 homolog, U6 small nuclear RNA and mRNA degradation associated)
- LSM4 (LSM4 homolog, U6 small nuclear RNA and mRNA degradation associated)
- LSM6 (LSM6 homolog, U6 small nuclear RNA and mRNA degradation associated)
- LSM7 (LSM7 homolog, U6 small nuclear RNA and mRNA degradation associated)
- MAIP1 (matrix AAA peptidase interacting protein 1)
- MAP3K3 (mitogen-activated protein kinase kinase kinase 3)
- MAP7D1 (MAP7 domain containing 1)
- MAPK7 (mitogen-activated protein kinase 7)
- MED31 (mediator complex subunit 31)
- MEPCE (methylphosphate capping enzyme)
- MGST3 (microsomal glutathione S-transferase 3)
- N4BP2L2 (NEDD4 binding protein 2 like 2)
- NAA38 (N-alpha-acetyltransferase 38, NatC auxiliary subunit)
- NDC80 (NDC80 kinetochore complex component)
- NME2 (NME/NM23 nucleoside diphosphate kinase 2)
- NME2P1 (NME2 pseudogene 1)
- NR2F1 (nuclear receptor subfamily 2 group F member 1)
- NRDC (nardilysin convertase)
- NRF1 (nuclear respiratory factor 1)
- NSUN2 (NOP2/Sun RNA methyltransferase 2)
- NUBP2 (NUBP iron-sulfur cluster assembly factor 2, cytosolic)
- P3H1 (prolyl 3-hydroxylase 1)
- PDE4DIP (phosphodiesterase 4D interacting protein)
- PDHB (pyruvate dehydrogenase E1 subunit beta)
- PFDN2 (prefoldin subunit 2)
- PFDN4 (prefoldin subunit 4)
- PFDN5 (prefoldin subunit 5)
- PFDN6 (prefoldin subunit 6)
- PHGDH (phosphoglycerate dehydrogenase)
- PLXNB2 (plexin B2)
- PPIH (peptidylprolyl isomerase H)
- PPP1R12A (protein phosphatase 1 regulatory subunit 12A)
- PPP2CA (protein phosphatase 2 catalytic subunit alpha)
- PRKACB (protein kinase cAMP-activated catalytic subunit beta)
- PRKD2 (protein kinase D2)
- PRP4K (pre-mRNA processing factor kinase PRP4K)
- PRPF3 (pre-mRNA processing factor 3)
- PRPF31 (pre-mRNA processing factor 31)
- PRPF4 (pre-mRNA splicing tri-snRNP complex factor PRPF4)
- PRPF6 (pre-mRNA processing factor 6)
- PRPF8 (pre-mRNA processing factor 8)
- PRPS1 (phosphoribosyl pyrophosphate synthetase 1)
- PSME1 (proteasome activator subunit 1)
- PTN (pleiotrophin)
- PUS1 (pseudouridine synthase 1)
- RBM42 (RNA binding motif protein 42)
- RIF1 (replication timing regulatory factor 1)
- RMI1 (RecQ mediated genome instability 1)
- RNPS1 (RNA binding protein with serine rich domain 1)
- RPLP1 (ribosomal protein lateral stalk subunit P1)
- RPS28 (ribosomal protein S28)
- RRAS2 (RAS related 2)
- SART1 (spliceosome associated factor 1, recruiter of U4/U6.U5 tri-snRNP)
- SEC31A (SEC31 homolog A, COPII component)
- SH3GL1 (SH3 domain containing GRB2 like 1, endophilin A2)
- SKP2 (S-phase kinase associated protein 2)
- SNRNP27 (small nuclear ribonucleoprotein U4/U6.U5 subunit 27)
- SNRNP40 (small nuclear ribonucleoprotein U5 subunit 40)
- SNX5 (sorting nexin 5)
- SPTBN4 (spectrin beta, non-erythrocytic 4)
- SUMO3 (small ubiquitin like modifier 3)
- SYNDIG1 (synapse differentiation inducing 1)
- TBCD (tubulin folding cofactor D)
- TERT (telomerase reverse transcriptase)
- TIMM50 (translocase of inner mitochondrial membrane 50)
- TSN (translin)
- TTC38 (tetratricopeptide repeat domain 38)
- TUBA1A (tubulin alpha 1a)
- TUBB4B (tubulin beta 4B class IVb)
- TUT1 (terminal uridylyl transferase 1, U6 snRNA-specific)
- TXNL4A (thioredoxin like 4A)
- UBC (ubiquitin C)
- UGGT1 (UDP-glucose glycoprotein glucosyltransferase 1)
- USP39 (ubiquitin specific peptidase 39)
- VBP1 (VHL binding protein 1)
- VDAC3 (voltage dependent anion channel 3)
- VOPP1 (VOPP1 WW domain binding protein)
- WRAP73 (WD repeat containing, antisense to TP73)
- YEATS4 (YEATS domain containing 4)
- ZNF235 (zinc finger protein 235)
